# endomembrane system

Organism: Canis lupus familiaris
Source: Gene Ontology annotations
Aspect: cellular component
Further genes annotated only to more specific terms: 2938
Evidence codes: IBA biological aspect of ancestor; IEA electronic annotation; ISS sequence or structural similarity

A collection of membranous structures involved in transport within the cell. The main components of the endomembrane system are endoplasmic reticulum, Golgi bodies, vesicles, cell membrane and nuclear envelope. Members of the endomembrane system pass materials through each other or though the use of vesicles.

Genes annotated directly (3):
- PALS1 (protein associated with LIN7 1, MAGUK p55 family member): located in, ISS; IEA
- SLC2A4 (solute carrier family 2 member 4): located in, IEA; ISS
- PRKCD (protein kinase C delta): located in, ISS; IEA

Genes annotated directly: located in, IEA (301):
LZTR1, SYTL3, SLC22A23, ZDHHC12, RAB5B, LOC100686261, GABARAPL1, LAPTM5, TTC9, SLC27A4, CACFD1, ATP9A, MMGT1, APP, ATP8B4, CPE, TM7SF2, SLC35F1, CLINT1, PJVK, SFT2D3, RAP2B, TMEM135, ABHD16A, LOC486036,
IGF2R, ANXA4, RAB44, ABCG1, A0A8I3NML0, LSR, LOC486765, MAP1LC3C, ABHD16B, TMEM106A, CHMP7, NUCB2, ENTPD7, PLEKHF2, APLP2, JAK2, ENTPD4, TMEM116, RAP2C, SNX10, SFT2D1, LMTK3, KIAA0319L, SIPA1, LOC119868927,
GOLT1B, JAK1, MINAR1, FES, CREG2, SLC37A4, SRI, PSEN1, SLC22A11, SNX32, M6PR, ATP8B2, TM6SF2, YIPF5, PCSK7, PITPNM2, SPPL3, RAB11A, PTPRR, SPHK2, UBIAD1, LOC610540, LOC119866314, SLC22A10, GALNTL5,
ILDR1, SEC31A, CALR, RHBDF2, LMTK2, A0A8I3PIF4, CCDC136, TMEM106C, PRICKLE1, LOC119866415, TOR1A, RAB8B, SLC2A11, LOC119866316, CDC42EP2, RAC3, RUFY3, ANKRD27, MTMR4, SNAP47, VTI1A, SRPRA, ABCG4, LPGAT1, NHERF1,
ATP2C1, RAB33A, RNF5, USP32, QTRT1, MARCHF11, A0A8I3NVZ4, ACVR2B, ATP9B, PITPNM3, LAPTM4A, SLC2A9, MARK2, SPPL2C, VTI1B, MTOR, ABCA17, MMD, GASK1A, PTPN1, A0A8I3N4W0, NPC1, RAB11B, DRAM1, NRBP1,
CEPT1, PARD3B, ABCA16, ATP6AP1, LMAN1, ENTPD3, RNFT1, ABCA3, ARHGAP32, ADAM15, RHBDF1, LMAN2L, TMEM163, ODR4, DYSF, GABARAP, WLS, RND2, KIAA0319, RASL10A, SLC22A31, SEC23B, LMAN1L, CDC42EP5, SLC27A1,
LOC119866315, PTGES2, RAB33B, ANXA5, CNMD, ATP6AP1L, LOC100686518, RNF24, ERRFI1, CREG1, RAP2A, LAPTM4B, SLC22A14, ABCA15, PTPN2, SYTL1, ADAM22, CLPTM1, AP2B1, GCA, ICA1, RASL10B, A0A8I3PF02, A0A8I3RU45, SLC22A15,
CD320, RAB27A, LOC612044, VAMP2, LAMP3, JAK3, A0A8I3S4Q3, AP1G2, LOC106557472, SLC2A10, LOC476047, A0A8I3N7J8, CHMP1A, CHPT1, NCSTN, CDC42EP1, VPS45, CEP68, STX7, TMEM43, VAMP7, NUCB1, A0A8I3NEP4, VAMP3, SLC37A2,
LOC119866770, RAB8A, PCSK5, VPS39, ATP8A1, MTMR1, RHEBL1, TRPC2, PICALM, PSEN2, GDPD5, SLC22A16, DIO2, TXNDC8, APMAP, SLC50A1, MFGE8, ICA1L, MTMR7, STX3, LOC475605, BET1, A0A8I3Q5I0, PCSK4, MBTPS2,
ZFYVE27, TMEM230, MINAR2, GKN1, SLC22A3, FIG4, LOC100687078, FNDC3B, A0A8I3NYT3, ENTPD2, AIG1, RAB32, RND3, SNX11, NPC1L1, GASK1B, SLC35B4, YIPF2, ADTRP, VAMP5, RNF186, SNTB1, SLC35F2, MPPE1, TOR1B,
SNX6, SLC35F6, NDFIP1, VAMP1, MAN1A2, SPNS2, DRAM2, KCNQ1, CDAN1, SLC6A4, RNF139, GLCE, TMEM63A, SYT7, LOC611901, NOTCH2, TXNDC5, PLD1, NOTCH3, MAN1A1, LOC612036, FNDC3A, SVOPL, DNM1L, SRD5A3,
CAMK1G, AP1B1, RAB37, YIPF6, ABCC11, MFSD8, CDC42EP3, NHERF2, TMEM150C, OSBPL8, LRIT1, RAB10, YIPF4, AP2S1, SLC22A13, RAB4A, ILDR2, TOR1AIP1, SNX5, GOLT1A, LOC119868890, ABCA14, ATP2C2, RAB27B, LMTK1,
AP4S1

Genes annotated directly: is active in, IBA | located in, IEA (45):
AGPAT3 AGPAT4 AGPAT5 ALG2 BPNT2 CDK5RAP3 CHID1 CLPTM1L CYB5D2 DNAJC1 FKBP8 LCLAT1 LRPAP1 MOSPD2 NENF PGRMC1 PGRMC2 POGLUT1 POGLUT2 POGLUT3 RAB24 RAB29 RAB38 RABL2B RNF145
SSR4 STX11 STX12 STX16 STX17 STX19 STX1A STX1B STX2 STX4 STX5 STX8 SYVN1 TEX28 TMCC1 TMCC2 TMCC3 TMX1 TMX4 VMA12

Genes annotated directly: is active in, IBA (19):
LOC119866666, STX10, RAB18, A0A8I3NK50, RAB23, RAB20, A0A8I3NKE3, TTC9C, RAB5C, A0A8I3PRT5, RAB1A, VMP1, RAB19, PLD4, RAB22A, RAB28, IFT22, RAB5A, PLD3

Identifier: GO:0012505
Parent terms: is a cellular anatomical structure
Child terms with annotated genes: nuclear envelope (294); endosome (747); endoplasmic reticulum (1405); Golgi apparatus (1081); clathrin-coated pit (52); transport vesicle (272); secretory granule (251); retromer complex (19); nuclear outer membrane-endoplasmic reticulum membrane network (893); spine apparatus (1); omegasome (3)
